Organism: Homo sapiens
Source: miEAA, NPInter mature

microRNAs (50):
hsa-miR-101-3p hsa-miR-4275 hsa-miR-30b-3p hsa-miR-23c hsa-miR-302f hsa-miR-518a-3p hsa-miR-30e-3p hsa-miR-32-3p hsa-miR-190a-5p hsa-miR-208a-3p hsa-miR-144-3p hsa-miR-130a-3p hsa-miR-30a-3p hsa-miR-182-3p hsa-miR-216a-3p hsa-miR-363-3p hsa-miR-369-3p hsa-miR-23a-3p hsa-miR-183-3p hsa-miR-1263 hsa-miR-19a-3p hsa-miR-139-3p hsa-miR-30c-1-3p hsa-miR-593-3p hsa-miR-200b-3p
hsa-miR-29c-3p hsa-miR-374a-3p hsa-miR-641 hsa-miR-23b-3p hsa-miR-29a-3p hsa-miR-208b-3p hsa-miR-96-3p hsa-miR-628-3p hsa-miR-200c-3p hsa-miR-450b-3p hsa-miR-548u hsa-miR-25-3p hsa-miR-30d-3p hsa-miR-374b-3p hsa-miR-1271-5p hsa-miR-499a-3p hsa-miR-527 hsa-miR-29b-2-5p hsa-miR-19b-1-5p hsa-miR-429 hsa-miR-548p hsa-miR-92a-1-5p hsa-miR-92b-3p hsa-miR-4269 hsa-miR-367-3p

microRNA set: LRCH2
